# positive regulation of systemic arterial blood pressure

Organism: Homo sapiens
Source: miEAA, miRPathDB GO Biological process mature

microRNAs (8):
- hsa-let-7f-2-3p
- hsa-miR-101-3p
- hsa-miR-1185-1-3p
- hsa-miR-1185-2-3p
- hsa-miR-126-5p
- hsa-miR-144-3p
- hsa-miR-200b-3p
- hsa-miR-200c-3p
